# PMC9279158-41588 2022 1100 MOESM3 ESM.xlsx-Supplementary Table 8-GSEA BILD SRC ACT SRC

Organism: Homo sapiens
Source: Enrichr library Rummagene kinases
Set type: gene sets mined from supplementary tables of open-access papers
Resource: https://rummagene.com/

Genes (31):
ARIH1, ASAP2, ASH1L, CA12, CASP1, COL1A1, CSNK1A1, DCBLD2, DHRS1, EHMT1, EXTL2, FANCL, FRMD4B, GAS2L1, HEG1, INO80C, ITPRID2, KDM4B, LIPG, LNPEP, LSS, MARK3, PROM2, PTHLH, RRM2,
SACS, SERPINB2, SLC12A2, TRIM33, VPS13B, YTHDC2

Study: PMC9279158
